# Type E brachydactyly

Organism: Homo sapiens
Source: Human Phenotype Ontology gene annotations

In type E brachydactyly, shortening of the fingers is mainly in the metacarpals and metatarsals.

Genes with this phenotype in their diseases (5):
- PTHLH (parathyroid hormone like hormone): Brachydactyly type E (ORPHA:93387, very frequent)
- HDAC4 (histone deacetylase 4): 2q37 microdeletion syndrome (OMIM:600430, 5/6)
- COL2A1 (collagen type II alpha 1 chain): Spondyloperipheral dysplasia-short ulna syndrome (ORPHA:1856, frequent)
- HOXD13 (homeobox D13): Brachydactyly type E (ORPHA:93387, very frequent); brachydactyly type E1 (OMIM:113300)
- PDE3A (phosphodiesterase 3A): brachydactyly-arterial hypertension syndrome (OMIM:112410, 46/47)

Identifier: HP:0005863
Parent terms: is a Brachydactyly
